TSC22D3 (Homo sapiens): relations recorded in curated interaction databases

TSC22D3 interacts with ADAM19 (BioGRID) [PMID 33961781]; AGAP3 (IntAct/BioGRID) [PMID 27173435]; ALDH3B1 (BioGRID) [PMID 26186194]; BDH2 (BioGRID) [PMID 33961781]; BRME1 (IntAct/BioGRID) [PMID 25416956]; C1QL3 (BioGRID) [PMID 33961781]; CASP8 (BioGRID) [PMID 20671745]; CCT8L2 (BioGRID) [PMID 33961781]; CDC42SE2 (IntAct/BioGRID) [PMID 28514442, 33961781]; CEP55 (IntAct/BioGRID) [PMID 28514442, 33961781]; CMTR1 (BioGRID) [PMID 33961781]; DCLK2 (IntAct/BioGRID) [PMID 21988832]; EID3 (BioGRID) [PMID 26186194, 33961781]; ELAVL1 (BioGRID) [PMID 19322201]; ENDOV (IntAct/BioGRID) [PMID 26186194, 28514442]; FAM117B (IntAct/BioGRID) [PMID 28514442, 33961781]; FBXO10 (BioGRID) [PMID 33961781]; FIGNL1 (IntAct/BioGRID) [PMID 26496610]; FOS (BioGRID/HPRD) [PMID 11397794]; HDAC1 (BioGRID) [PMID 20124407]; HDAC2 (BioGRID) [PMID 20124407]; HPCAL4 (IntAct/BioGRID/HPRD) [PMID 16189514]; HSPA8 (IntAct/BioGRID) [PMID 29568061]; IQCN (IntAct/BioGRID) [PMID 28514442, 33961781]; JUN (BioGRID/HPRD) [PMID 11397794].
TSC22D3 interacts with MAD1L1 (IntAct/BioGRID) [PMID 25416956, 32296183]; MDM2 (BioGRID) [PMID 25168242]; MTA2 (IntAct/BioGRID) [PMID 21988832]; MYOD1 (BioGRID) [PMID 20124407]; NEDD4L (BioGRID) [PMID 19380724]; NFKB1 (BioGRID/HPRD) [PMID 11468175]; NFKB2 (BioGRID/HPRD) [PMID 11468175]; NRBP1 (IntAct/BioGRID) [PMID 28514442, 32160551, 32707033, 33961781, 35271311]; NRBP2 (IntAct/BioGRID) [PMID 32707033, 33961781]; NUFIP2 (IntAct/BioGRID) [PMID 27173435]; PABPC4 (BioGRID) [PMID 35271311]; PCK1 (BioGRID) [PMID 21726808]; PLEKHF2 (IntAct/BioGRID/HPRD) [PMID 16189514]; QKI (BioGRID) [PMID 33961781]; RAF1 (BioGRID/HPRD) [PMID 12391160, 19380724]; RCCD1 (IntAct/BioGRID) [PMID 28514442, 33961781]; REL (IntAct/BioGRID) [PMID 32296183]; RELA (HPRD) [PMID 12393603]; RIGI (BioGRID) [PMID 32513696]; RNF40 (BioGRID) [PMID 35271311]; RPS14P3 (BioGRID) [PMID 33961781]; SCNN1B (BioGRID) [PMID 19380724]; SGK1 (BioGRID) [PMID 19380724, 20947508]; SH3PXD2B (BioGRID) [PMID 33961781]; SIRT6 (IntAct/BioGRID) [PMID 28514442].
TSC22D3 interacts with SLC7A6 (BioGRID) [PMID 35271311]; SPANXN2 (BioGRID) [PMID 33961781]; SUMO1 (BioGRID) [PMID 20671745]; SYNJ2BP (BioGRID) [PMID 33961781]; TP53 (BioGRID) [PMID 25168242]; TSC22D1 (IntAct/BioGRID) [PMID 17353931, 28514442, 33961781]; TSC22D2 (IntAct/BioGRID) [PMID 28514442, 33961781]; TSC22D4 (IntAct/BioGRID) [PMID 26186194, 28514442, 33961781]; UBC (BioGRID) [PMID 16196087]; UBE2I (BioGRID) [PMID 20671745]; UBE3D (IntAct/BioGRID) [PMID 28514442]; UFL1 (BioGRID) [PMID 32545848]; ZHX1-C8orf76 (BioGRID) [PMID 33961781].